# GO0002076 osteoblast development

Organism: Rattus norvegicus
Source: miEAA, miRWalk GO mature

microRNAs (1):
rno-miR-23b-3p
